Organism: Homo sapiens
Source: GenCC gene-disease validity submissions

Genes (4):
- LAMB3 (laminin subunit beta 3): definitive (autosomal recessive, Myriad Women's Health)
- ITGB4 (integrin subunit beta 4): definitive (autosomal recessive, Natera)
- LAMA3 (laminin subunit alpha 3): definitive (autosomal recessive, Myriad Women's Health)
- LAMC2 (laminin subunit gamma 2): definitive (autosomal recessive, Myriad Women's Health)

Disease: junctional epidermolysis bullosa
Identifier: MONDO:0017612
